SPHK2
Homo sapiens, miEAA, NPInter mature

microRNAs (16):
- hsa-miR-125a-3p
- hsa-miR-125b-5p
- hsa-miR-149-3p
- hsa-miR-2114-3p
- hsa-miR-296-3p
- hsa-miR-3145-3p
- hsa-miR-346
- hsa-miR-4307
- hsa-miR-488-3p
- hsa-miR-490-3p
- hsa-miR-545-3p
- hsa-miR-577
- hsa-miR-586
- hsa-miR-590-3p
- hsa-miR-655-3p
- hsa-miR-664a-3p
